# TEF (TEF transcription factor, PAR bZIP family member)

Organism: Homo sapiens
Source: ChIP-Atlas target genes
Method: ChIP-seq peaks within 5 kb of the transcription start site, averaged over public experiments; at most 1,000 genes are listed

Genes ranked by mean peak score (1000):
NPAS4 XKR7 IQSEC3 LIN28A INSM2 FAM24A MTRNR2L2 MSH3 DHFR NKX1-1 CELSR3 KCNH7 TMEM169 PECR HTR5A L1CAM SMIM17 MTRNR2L1 RAB37 MTRNR2L8 GLRA1 CPLX2 SCRT1 EPHA10 RTBDN
IGSF8 DLGAP3 CHGB MAPK8IP2 TOP1 DUX4 IGF2R NFE2 SST EEIG1 BARHL1 SNAP25 SLC25A18 ZMYND8 ZNF750 ANK1 FRG2C GDAP1L1 EPHX1 VDR SEC62 RANBP3 HES3 CCDC92B LONRF1
CDK3 DNAJC6 TMEM181 RBP4 CDK5R1 HGD SCRT2 NPPB KCNK12 SIGLEC10 MYT1 CYP4F3 NTSR2 SNX10 IRF2BP1 SLC12A5 UAP1 LHFPL5 CHRM4 SRRM3 KDM3A CEMIP CES1 HS3ST2 PTPRS
VGF STMN3 RTEL1 CHRNB2 NFKBIA PGBD5 UGT1A1 OGDHL AKTIP SLC47A1 MMP24 HPCA CABP7 TOLLIP CDIP1 FETUB PTPRN SCGN KLF11 SLC7A6OS PRMT7 RNF130 SPRED1 ADRM1 PITHD1
SF3A2 PLEKHJ1 VWC2L GRM1 PDE1C RAB43 PDXP CRH FRG2 UNC80 RPS12 BORCS7 SEZ6L2 ASPHD1 SLC39A3 PTMA NEUROD1 GCNT4 HSPA1L HSPA1A LDHC MRO LEMD3 USP18 PDE4C
USP30 SVOP STK35 PHLPP2 DDX19B ATP8B3 LRMDA LONRF3 ATCAY EVI5 USP2 ZNFX1 CYB5R4 AATF MIR1-1HG MRPS23 H4C12 MAT1A ST8SIA3 NR1D2 NKIRAS1 TRIOBP GTF3C3 KATNA1 SEZ6
FBXO3 RBM28 ODC1 MEIS1 DHCR24 ANKRD40 STXBP1 WDR74 SLC9B1 MARCHF4 STK25 XCL2 CTNNA2 RFC1 GCFC2 CDK5R2 FAM76A PIK3R3 SLC18A3 CHAT SMIM19 SLC20A2 CENPA BHLHE40 BICDL1
TMCC1 SAYSD1 CPB2 S100A8 GPR6 HEXD GPR78 UTP11 NUMB STAT3 ROGDI MYLK3 NRSN1 FBXL16 SORBS3 ETV4 RESP18 HERPUD1 MKRN2OS MKRN2 EGR4 ID1 HMGA1 WDR36 KRT34
ACSL5 FAM169A TOP2A SPOP MAL2 FAM107A CHGA TPH2 ATP6V1B2 PER3 HCN2 PAQR4 NDUFB3 KREMEN2 HYCC2 PPP1R15A PLEKHA4 KCNH6 GSTM4 DLL3 TK1 HEMK2 DUSP16 MFF DHRS12
ZHX3 RSAD1 AP3B2 POU4F2 HHATL ZFYVE27 PRMT5 PCNA SLC7A6 CTDSPL PRUNE2 DNAJB3P DNAJC11 SLC2A4RG LIME1 SDHAF1 PCDH1 CFAP65 RMDN2 PMVK NQO2 MAPRE1 GJA10 TIGD1 EIF4E2
DTD2 SNX21 HSP90AB1 SH3PXD2A FAM227B DTWD1 TOB1 SNTG1 NAA60 USP14 RNASEH1 MLXIP FASTKD2 MCL1 PMS2 LATS2 AIMP2 SPAG4 IFIT1 PET117 KAT14 AKAIN1 BAZ1B RPL31 ENO1
ABCA3 SRSF6 VNN3P SLC25A21 POLE4 TACO1 CLCC1 ANKRD36 SYP ANKRD36C THOP1 SRSF2 SGTA NOC3L MFSD11 ZNF609 TRIM74 TRIM73 DDX1 ZPBP2 IKZF3 FAAH ZW10 CLDN25 TRPM8
NME1-NME2 NME1 HEATR5A TRIM44 KRI1 CDKN2D ACSL6 HBQ1 HBA1 CNPY3 PLEKHM3 PSMD3 MAP2K3 ATF3 TINF2 AXIN2 PRMT8 ARL6IP1 NDUFAF1 FANCL PER2 DHRS2 CITED2 YPEL2 NSUN5
EBPL DDX42 CCDC47 FOSL2 RGR LRIT1 SPTSSA PSMF1 POLDIP3 RCL1 SCAMP5 NCOA4 H4C15 H4C14 RPL3 SNAI1 SYNJ1 TMEM107 NDUFAF5 MATCAP1 EXOC3L1 ESF1 TSKU SLC7A14 RABGGTA
NDUFA12 H4C11 EVPLL DHRS4L2 ZBTB25 ZBTB1 NUCLEOLIN CPEB3 CLGN ZMYND10 SLC16A3 NPRL2 GRIA2 CYB561D2 EPM2A CTNNB1 TM9SF1 PSMB5 NABP1 RAB11FIP4 PCDH8 SIRT4 CBR1 BAIAP2 HECTD1
HDAC4 H4C3 H1-6 ARL8A AKAP11 BCL7B IARS1 SUMO2 SFRP5 RAB3IP LY96 OCRL RRP1B HSF2BP OPRM1 RAB3GAP1 TUBGCP3 PDHB PAQR7 PANK1 SCG3 PRKDC MCM4 CLVS1 CCNL1
ANO10 ABHD5 POU4F3 IRF9 PCSK1 MOCS2 GRM4 ACVR1B RPLP1 ZNF473 ZBTB4 VRK3 SLC35G6 POLR2A CCDC196 DHDDS TANK LRRC59 FAM133B CEBPB GRIK2 CTXN2 MRPL3 KCNH4 CALM1
IPO4 SNRPB2 PPIB PDXK MYO1B MBNL2 BCAR3 SOD1 SLC10A1 PCK2 NRL KANSL3 FER1L5 ALG1 SNRPD1 SLC25A10 SPAST RSPH3 PTPN6 C12orf57 TOB2 RPRML TPK1 TMEM53 RHOB
CMTR2 ARMH1 VRK2 HSPA1B CCDC88C STX16 RPL37A RGS20 ASCL2 ACTL6B ZGPAT RNF103-CHMP3 RMND5A POLR1H MARCHF11 ARFRP1 ZC3H7A POGK THNSL1 HIVEP2 H3C3 H2BC3 CDKL4 EIF2D H2BC5
H1-4 PIGF CRIPT FMNL3 ZNF783 POLR3E MRPL58 SLBP LTV1 HDAC2 FGB UGDH JMJD1C IDH3B GTF3A ARID2 TBC1D13 SLC35G2 FUS HDGF LRP6 HTR1A HRH3 ATIC NOL7
MRC2 GGA2 FAN1 COMMD1 CCT4 KIF11 DIABLO TMEM242 SERPINA12 RBPJ SLC37A4 PER1 NPDC1 FN3K RRBP1 EHHADH CPQ AARS1 SLC48A1 CTDSP2 TEFM STMP1 PTGES3 GPX4 ESYT3
ZBTB35 MRPL44 DNER BBC3 ILRUN CLCN7 ZCCHC7 XKR4 TMEM230 SLC6A5 PSAT1 GRIN1 FDXR ID2 GOLGA8A EXD2 ZSCAN12 NMS EZH1 MFAP3L KCNC3 SF3B6 FAM228B TMSB10 SNAPC1
RRN3 NDUFB2 MOCS3 DPM1 ARFGAP3 AHNAK NHLRC1 RPL19 MRPL53 CACNB1 SPATA25 NEURL2 CTSA NCOA3 MNAT1 XRN2 PCNX4 LCLAT1 INTS12 GSTCD E2F6 CRYGC TK2 PRRT2 PODXL2
MAZ CKLF-CMTM1 CKLF TMEM179 SCG2 MYBPHL MKNK2 ALDH1L1 SYS1 RGPD2 RGPD1 LDHA HHIPL1 CCDC85C SMIM35 NSFL1C FBLL1 SMPD3 H6PD H3C12 H2BC17 H2AC17 DYNLRB1 NUP50 NID1
FAM177A1 VGLL4 LSM12 LRIF1 G6PC3 TTI2 RBM45 PDE11A MRM3 GLS2 GLOD4 PRLHR MED31 C17orf100 ZC3H6 RXRA NAGK SRSF7 SEH1L KDM6B CSE1L COA1 UNC50 TMEM101 SHANK2
RNF187 COA5 CD320 CCDC171 TBP PSMB1 NCAN MICA FILIP1L C10orf88 REX1BD ICAM1 DCUN1D5 CNTRL C5 SLTM DCPS TSPAN10 TRIB3 TNRC6A SLC24A1 PYCR1 NPLOC4 MRPS31 JUP
INTS14 CDC16 TRPM3 SLC39A4 NFIL3 CPSF1 C6orf62 AP3S2 MTIF2 RPL23 PRDX1 MTO1 LPIN1 GLUL AP1G2 TBC1D14 MTHFD1 EIF4A3 CPNE4 RPL13 GINS1 ESCO1 CCDC200 TOMM40L MSANTD3-TMEFF1
ARSG APOA2 ZNF704 APC2 TMEM268 MAP4 ITFG2 C5orf24 ZNF101 SKP1 NR1D1 LHFPL4 EFCAB13 ATP13A1 SLX4IP MKKS LRRC58 CEACAM18 PTPRA MEST ITGAE FBXL17 ZNF628 H2BC15 H2AC15
CEP295 PPP1R12B PYURF PIGY HERC3 TSEN54 GRM2 CCDC43 CASKIN2 WTAP TOP3B SPRY4 SOD2 SLPI PTGES3L-AARSD1 PTGES3L KCNB1 HBM HBA2 ACTN4 USP54 UTP18 TMEM150B TIPIN SNRPB
PDCD2L MBTD1 HES6 GPN1 CCDC121 OXA1L EFHD1 ABCC11 ZNF219 UGT2B10 TMEM202 NT5C2 MOB4 CCL3L3 CCL3L1 CCL3 SFT2D3 PEX5L SLC17A9 MTHFD2 UBN2 PRKAR1A MRS2 LHX3 VSX1
VPS29 TMEM186 SCAPER RBM18 RAD9B PMM2 MRRF DYNLL1 DPP10 COPS7A ZNF460 MTCL3 MRPS10 LATS1 JPT1 CHID1 SPHK1 SLC30A5 EBAG9 AIP UNG THUMPD1 FBXO9 CILK1 ALKBH2
ALDH3A1 USPL1 HMGB1 ACSL3 USP40 HLTF H4C2 H3C2 H2AC4 UBE2Q1 MRPL40 HIRA AP3S1 USP16 SYT5 NBPF1 CGN SMARCD2 PA2G4 SLC3A2 RPL22L1 GINS3 DOCK5 TSEN15 RNF227
PUS10 PEX13 FAM163B DISP3 CRLS1 CEACAM5 ARL17B ARL17A ABCC6 LACC1 KLHL7 EXO5 CCDC122 SAMD4B THADA RUNDC3A LTB4R H1-2 FAM237A CIDEB NR4A1 ELOVL3 DNAH14 CARMIL3 XKR9
TRIM67 SRP54 SCFD1 LACTB2 CCT5 ATPSCKMT SCGB1D2 RAD54L2 PPP1R3C NOP14 GRK4 CDS2 CCDC88A TEX14 RAD51C CPNE9 AARS2 PPY CCDC107 JDP2 H3C11 H2AC16 H1-5 FABP1 COQ5
ATP6V1G1 ATG7 ACTA1 SMPD2 PPIL6 LRP12 GSX1 TNFSF4 RSU1 NCOA5 MTF2 MED23 DHRS4L1 ACBD6 UTS2R TRMU TM9SF4 PTP4A2 PHF20 NHEJ1 GPD1 ZNF81 ZFYVE28 SKOR2 PRODH2
ITPRID2 CALB1 ACY1 USP7 SELENOP LEMD2 NHERF1 RXFP3 PPARGC1A PDE8A FAAP20 APMAP RPL5 PTDSS1 NUP54 MTERF3 IFT56 STXBP5L PTEN MRPS15 KLLN GEMIN2 DUSP28 ANKMY1 SLC51B
MST1 INTS6 ZNF579 SMIM24 RAMAC NPNT MGAT4A LOC110384692 EXD1 ESAM CHP1 CC2D1A C4B_2 C4B C4A BRME1 C15orf40 THOC1 PACSIN2 CTF1 BCL7C ARHGAP27 UNK SNX5 MGME1
H3-3B CWC25 CDK5RAP1 CCND1 BRMS1L WASHC2C RHBG PYCR2 TMEM200A SAMD3 DPY30 CES4A APOB AKAP10 SEC14L1 MOGAT1 KIF2A ISM1 GDAP1 WDR90 WDR43 USP37 UBB RPP21 RETREG2
EXOSC3 CYCS CNPPD1 CNOT9 ZNG1E ZNG1C SLC45A4 SLC30A6 NSG2 MMADHC LGALS13 IGSF10 DPP6 SMC3 RPLP0 RPL6 PKP4 NOL11 MRPL39 IPMK TSLIG3B DDX56 DDX5 CISD1 CCDC148
ABCB6 RPS3 PCIF1 LRP2BP FTL DGAT1 ANKRD37 TRPC4AP NUP107 MTERF1 GPN3 FGG FAM216A SLX9 CFDP1 ZC3H8 ZBTB45 TRIM28 NR1H3 MESP2 GLIPR1L1 GDF15 DLK1 CAPS2 ARHGAP40
